Organism: Rattus norvegicus
Source: PathWhiz, Enrichment Map gene sets
Note: members projected from human orthologs

Genes (18):
- Acaca (acetyl-CoA carboxylase alpha)
- Acat1 (acetyl-CoA acetyltransferase 1)
- Acot12 (acyl-CoA thioesterase 12)
- Acss2 (acyl-CoA synthetase short-chain family member 2)
- Acyp1 (acylphosphatase 1)
- Akr1b1 (aldo-keto reductase family 1 member B1)
- Aldh2 (aldehyde dehydrogenase 2 family member)
- Dlat (dihydrolipoamide S-acetyltransferase)
- Dld (dihydrolipoamide dehydrogenase)
- Glo1 (glyoxalase 1)
- Grhpr (glyoxylate and hydroxypyruvate reductase)
- Hagh (hydroxyacyl glutathione hydrolase)
- Ldhd (lactate dehydrogenase D)
- Mdh1 (malate dehydrogenase 1)
- Pc (pyruvate carboxylase)
- Pck1 (phosphoenolpyruvate carboxykinase 1)
- Pdhb (pyruvate dehydrogenase E1 subunit beta)
- Pklr (pyruvate kinase L/R)

Pathway: Pyruvate Kinase Deficiency
Identifier: PW000535
